Organism: Homo sapiens
Source: Enrichr library Elsevier Pathway Collection
Set type: genes taking part in a curated pathway
Resource: http://www.transgene.ru/disease-pathways/

Genes (26):
ACTA2, AKT1, AXIN1, CDH1, CEP290, CTNNB1, DCDC2, DVL1, FN1, FOSL1, GSK3B, IFT88, INVS, KIF3A, KIF3B, KIFAP3, LRP5, LRP6, NPHP1, NPHP3, NPHP4, PKD1, PKD2, PKHD1, VIM,
ZEB1

Gene set: Kidney Cells Cilia Organization
